Organism: Mus musculus
Source: Rat Genome Database disease ontology annotations
Evidence codes: IAGP association of genotype and phenotype; IMP mutant phenotype; ISO sequence orthology

Genes annotated directly (3):
- Pmp22 (peripheral myelin protein 22): IAGP from MouseDO; ISO from OMIM; ISO from ClinVar PMID:10078969
- mt-Atp6 (ATP synthase 6, mitochondrial): ISO from ClinVar PMID:16217706
- Nrg1 (neuregulin 1): IMP PMID:30931926

Disease: Charcot-Marie-Tooth disease type 1A
A Charcot-Marie-Tooth disease type 1 that has material basis in duplication of, or mutation in, the gene encoding peripheral myelin protein-22 (PMP22).
Identifier: DOID:0110148
Synonyms: Charcot-Marie-Tooth disease, autosomal dominant, with focally folded myelin sheaths, type 1A; Charcot-Marie-Tooth disease, demyelinating, type 1A; Charcot-Marie-Tooth disease, type 1A, with focally folded myelin sheaths; Charcot Marie Tooth disease, type IA; Charcot Marie Tooth neuropathy, type 1A; CMT1A
Parent terms: is a Charcot-Marie-Tooth disease type 1; is a autosomal dominant disease
